Organism: Mus musculus
Source: Alliance of Genome Resources disease annotations
Evidence codes: IEA electronic annotation; TAS traceable author statement

Associated genes (1):
- Amer1 (APC membrane recruitment 1): implicated, TAS (Amer1<tm1.2Nbar>) PMID:21571217; TAS (Amer1<tm1.1Nbar>) PMID:21571217 | implicated via orthology, IEA based on AMER1 (Hsa)

Disease: osteopathia striata with cranial sclerosis
An osteosclerosis characterized by longitudinal striations of the metaphyses of the long bones, sclerosis of the craniofacial bones, macrocephaly, cleft palate and hearing loss in females and fetal or neonatal lethality in males that has material basis in mutation in the AMER1 gene on chromosome Xq11.
Identifier: DOID:0060886
Synonyms: AMER1-RELATED CONDITION; AMER1-RELATED DISORDERS; hyperostosis generalisata with striations; OSCS; osteopathia striata cranial sclerosis; Robinow-Unger syndrome
Parent terms: is a osteosclerosis
